Gene set: CLP1
Species: Homo sapiens
Database: Harmonizome dataset MSigDB Cancer Gene Co-expression Modules
Description: cleavage and polyadenylation factor I subunit 1. This gene encodes a member of the Clp1 family. The encoded protein is a multifunctional kinase which is a component of the tRNA splicing endonuclease complex and a component of the pre-mRNA cleavage complex II. This protein is implicated in tRNA, mRNA, and siRNA maturation. Mutations in this gene are associated with pontocerebellar hypoplasia type 10 (PCH10). Alternatively splice transcript variants encoding different isoforms have been found for this gene. [provided by RefSeq, Sep 2014] (NCBI Entrez Gene Database, 10978)
Link: http://www.broadinstitute.org/gsea/msigdb/cards/MORF_HEAB
Set type: co-expressed gene
Association: gene-gene associations by co-expression of genes across collections of microarray samples
Measurement: gene expression by microarray or RNA-seq

Genes (81):
HTR4, MTX1, CHD9, MC2R, PPIL2, DDX11, PIGB, BTD, DIMT1, PCGF1, NFYB, DNA2, ATRX, LDB1, LSM1, HTR7, SLC30A1, ZNF500, ENTREP1, EIF5B, EIF4E, RANBP2, TMEM94, MFN2, CSNK2A1,
KRT33A, CSTF3, NFRKB, GALNT2, B4GALT3, AP3B1, MUTYH, SLC30A3, COLQ, TAF2, BPHL, ERAL1, AMFR, MT4, GRIK5, MPP2, FDXR, SPEF1, SH2B1, JRK, RBBP8, ITIH4, BAHD1, FRYL, CLP1,
CDK13, TMEM11, ZNF592, SLC24A1, DOK1, AGPS, CHD3, TTI1, GRIP2, ERCC2, PPP5C, EXTL3, PAX8, FANCG, SIK3, CLPX, LSM12, KANK2, EML3, GPATCH8, IMPA1, INPP5E, KLHL18, WDR62, CPSF4,
SSTR5, NCKIPSD, DNAJC7, HNRNPL, KIAA0586, IRF2BP1
